# response to muramyl dipeptide

Organism: Gallus gallus
Source: Gene Ontology annotations
Aspect: biological process
Evidence codes: IEA electronic annotation

Any process that results in a change in state or activity of an organism (in terms of movement, secretion, enzyme production, gene expression, etc.) as a result of a muramyl dipeptide stimulus. Muramyl dipeptide is derived from peptidoglycan.

Genes annotated directly: involved in, IEA (4):
C1orf106, JAG1, NOTCH1, TNFAIP3

Further genes annotated to more specific terms (7):
ARHGEF2, CHMP5, IRF5, NOD1, PTPN22, RIPK2, VIM

Identifier: GO:0032495
Parent terms: is a response to nitrogen compound; is a response to oxygen-containing compound
Child terms with annotated genes: cellular response to muramyl dipeptide (7)
